GO term: negative regulation of presynapse assembly
Species: Rattus norvegicus
Database: Gene Ontology annotations
Description: Any process that stops, prevents or reduces the frequency, rate or extent of presynapse assembly.
Identifier: GO:1905607
Synonyms: down regulation of presynapse assembly; down regulation of presynapse biogenesis; down regulation of presynaptic terminal assembly; down-regulation of presynapse assembly; down-regulation of presynapse biogenesis; down-regulation of presynaptic terminal assembly
Parent terms: is a negative regulation of synapse assembly; is a regulation of presynapse assembly
Regulates: negatively regulates presynapse assembly
Aspect: biological process
Evidence codes: ISO sequence orthology

Genes annotated directly (2):
- App (amyloid beta precursor protein): acts upstream of or within, ISO
- Dkk1 (dickkopf WNT signaling pathway inhibitor 1): involved in, ISO
